# negative regulation of sprouting angiogenesis

Organism: Homo sapiens
Source: Gene Ontology annotations
Aspect: biological process
Evidence codes: IDA direct assay; IEA electronic annotation; IGI genetic interaction; IMP mutant phenotype; ISS sequence or structural similarity

Any process that stops, prevents or reduces the frequency, rate or extent of sprouting angiogenesis.

Genes annotated directly (29):
- ADAMTS9 (ADAM metallopeptidase with thrombospondin type 1 motif 9): involved in, ISS (occurs in brain microvascular endothelial cell)
- ALOX5 (arachidonate 5-lipoxygenase): involved in, ISS; IEA
- CREB3L1 (cAMP responsive element binding protein 3 like 1): involved in, IGI with RNAcentral:URS000050B527_9606 (occurs in endothelial cell of umbilical vein) PMID:27121396
- E2F2 (E2F transcription factor 2): involved in, IGI with RNAcentral:URS0000338542_9606 (occurs in endothelial cell of umbilical vein) PMID:27731397
- EPN1 (epsin 1): involved in, IGI with EPN2 (occurs in endothelial cell of umbilical vein) PMID:28717225
- EPN2 (epsin 2): involved in, IMP (occurs in endothelial cell of umbilical vein) PMID:28717225
- KLF2 (KLF transcription factor 2): involved in, IMP (occurs in endothelial cell of umbilical vein; part of cellular stress response to acid chemical) PMID:26299712
- MIR138-1 (microRNA 138-1): acts upstream of, IDA (occurs in microvascular endothelial cell) PMID:24244340
- MIR17 (microRNA 17): involved in, IDA PMID:20299512
- MIR18A (microRNA 18a): involved in, IDA PMID:20299512
- MIR19A (microRNA 19a): involved in, IDA PMID:20299512
- MIR20A (microRNA 20a): involved in, IDA PMID:20299512
- MIR221 (microRNA 221): involved in, IGI with GATA2 (occurs in endothelial cell of umbilical vein) PMID:27780851
- MIR30C1 (microRNA 30c-1): acts upstream of, IMP (occurs in endothelial cell of umbilical vein) PMID:27780851
- MIR30E (microRNA 30e): involved in, IMP (occurs in endothelial cell of umbilical vein) PMID:27780851
- MIR329-1 (microRNA 329-1): involved in, ISS PMID:25085941
- MIR34A (microRNA 34a): involved in, IDA (occurs in endothelial cell of umbilical vein) PMID:23426265; ISS (part of cellular response to stress; occurs in heart)
- MIR34B (microRNA 34b): involved in, ISS (part of cellular response to stress; occurs in heart)
- MIR34C (microRNA 34c): involved in, ISS (part of cellular response to stress; occurs in heart)
- MIR375 (microRNA 375): involved in, IGI with PDPK1 (occurs in endothelial cell of umbilical vein) PMID:26235810
- MIR377 (microRNA 377): involved in, IMP (occurs in endothelial cell of umbilical vein) PMID:25251394
- MIR487B (microRNA 487b): involved in, ISS PMID:25085941
- MIR495 (microRNA 495): involved in, ISS PMID:25085941
- MIR92A1 (microRNA 92a-1): involved in, IDA PMID:19460962
- PIK3CB (phosphatidylinositol-4,5-bisphosphate 3-kinase catalytic subunit beta): involved in, IMP (occurs in endothelial cell of coronary artery) PMID:30496354
- SEMA6A (semaphorin 6A): involved in, IDA (occurs in endothelial cell of umbilical vein) PMID:22184411
- SYNJ2BP (synaptojanin 2 binding protein): involved in, IMP PMID:24025447
- THBS1 (thrombospondin 1): involved in, IGI with RNAcentral:URS00001D69F6_9606 (occurs in endothelial cell of umbilical vein) PMID:28124060
- ZNF354C (zinc finger protein 354C): involved in, IMP PMID:33154469

Complexes and other annotated entities (3):
- hsa-miR-23b-3p: involved in, IDA (occurs in endothelial cell of umbilical vein) PMID:27741223
- hsa-miR-7-5p: involved in, IMP (occurs in endothelial cell of umbilical vein) PMID:27431648
- microRNA mir-223: involved in, IDA (occurs in endothelial cell of umbilical vein) PMID:24044949

Identifier: GO:1903671
Synonyms: down regulation of sprouting angiogenesis; down-regulation of sprouting angiogenesis; downregulation of sprouting angiogenesis
Parent terms: is a negative regulation of angiogenesis; is a regulation of sprouting angiogenesis
Regulates: negatively regulates sprouting angiogenesis
Child terms with annotated genes: negative regulation of cell adhesion involved in sprouting angiogenesis (1)
